Organism: Canis lupus familiaris
Source: Gene Ontology annotations
Aspect: biological process
Further genes annotated only to more specific terms: 612
Evidence codes: IBA biological aspect of ancestor; IEA electronic annotation; ISS sequence or structural similarity

Genes annotated directly (4):
- BRCA1 (BRCA1 DNA repair associated): involved in, IEA; ISS
- MAPK14 (mitogen-activated protein kinase 14): involved in, ISS
- PPARG (peroxisome proliferator activated receptor gamma): involved in, ISS
- TFAP2B: involved in, IEA; ISS

Genes annotated directly: involved in, IBA (135):
- BAZ2B (bromodomain adjacent to zinc finger domain 2B)
- ZNF16 (zinc finger protein 16)
- ZNF624 (zinc finger protein 624)
- ZNF792 (zinc finger protein 792)
- STAT3
- HOXA13 (homeobox A13)
- NR2C1 (nuclear receptor subfamily 2 group C member 1)
- CC2D1A (coiled-coil and C2 domain containing 1A)
- TRIM28 (tripartite motif containing 28)
- LOC100855887 (zinc finger protein 226)
- CTSK (cathepsin K)
- LOC484590 (zinc finger protein 181)
- ZNF461 (zinc finger protein 461)
- ESR2 (estrogen receptor 2)
- ANK3 (ankyrin 3)
- ZNF197 (zinc finger protein 197)
- ZNF835 (zinc finger protein 835)
- HOXC13 (homeobox C13)
- LOC119871425 (zinc finger protein 33B-like)
- HSF2
- HOXB13 (homeobox B13)
- ZNF148 (zinc finger protein 148)
- ZBTB41 (zinc finger and BTB domain containing 41)
- ZNF829 (zinc finger protein 829)
- RTF1
- LOC106558999 (zinc finger protein 677-like)
- CC2D1B (coiled-coil and C2 domain containing 1B)
- ZNF10 (zinc finger protein 10)
- PYGO1 (pygopus family PHD finger 1)
- ZNF334 (zinc finger protein 334)
- BARHL1 (BarH like homeobox 1)
- TRIM33 (tripartite motif containing 33)
- ZFP3 (ZFP3 zinc finger protein)
- ZNF529 (zinc finger protein 529)
- ZNF275 (zinc finger protein 275)
- EBF3
- ZNF460
- SPEN (spen family transcriptional repressor)
- ZNF574 (zinc finger protein 574)
- ZNF454 (zinc finger protein 454)
- WDR5B (WD repeat domain 5B)
- ZNF445 (zinc finger protein 445)
- BMAL2 (basic helix-loop-helix ARNT like 2)
- HSF4
- PSMD10 (proteasome 26S subunit, non-ATPase 10)
- BSX (brain specific homeobox)
- LOC482454 (zinc finger protein 684)
- LOC488951 (zinc finger protein 37A)
- ZNF286A (zinc finger protein 286A)
- VGLL1 (vestigial like family member 1)
- PEG3 (paternally expressed 3)
- PRDM5 (PR/SET domain 5)
- ZNF300 (zinc finger protein 300)
- ZNF248 (zinc finger protein 248)
- ZNF35 (zinc finger protein 35)
- LOC100856603 (zinc finger protein 2)
- ZNF227 (zinc finger protein 227)
- ZNF697 (zinc finger protein 697)
- NR6A1 (nuclear receptor subfamily 6 group A member 1)
- STAT4
- A0A8I3NY26
- ARNT (aryl hydrocarbon receptor nuclear translocator)
- RRP1 (ribosomal RNA processing 1)
- ZNF875 (zinc finger protein 875)
- HOXC5 (homeobox C5)
- ZNF711 (zinc finger protein 711)
- LOC106559183 (zinc finger protein 345)
- A0A8I3MH75
- STAT2
- LOC100688271
- A0A8I3RPQ2
- MED31 (mediator complex subunit 31)
- ZNF467 (zinc finger protein 467)
- ZNF623 (zinc finger protein 623)
- A0A8I3P7F0
- SMARCD3 (SWI/SNF related, matrix associated, actin dependent regulator of chromatin, subfamily d, member 3)
- A0A8I3P2U0
- RUVBL2 (RuvB like AAA ATPase 2)
- NKRF (NFKB repressing factor)
- RUVBL1 (RuvB like AAA ATPase 1)
- LOC484969 (zinc finger protein 177)
- ZSCAN1 (zinc finger and SCAN domain containing 1)
- MYCN
- STAT6
- HSF5
- ESRRA (estrogen related receptor alpha)
- ZNF596 (zinc finger protein 596)
- A0A8I3N3C2
- ESR1 (estrogen receptor 1)
- PCGF6 (polycomb group ring finger 6)
- EBF2
- ZNF276 (zinc finger protein 276)
- ZNF180 (zinc finger protein 180)
- MORF4L2 (mortality factor 4 like 2)
- ENY2
- ZNF396 (zinc finger protein 396)
- LOC119881384 (zinc finger protein 677-like)
- MYC
- PRDM2 (PR/SET domain 2)
- STAT5A
- LOC100685630 (zinc finger protein 547)
- LOC100686571 (zinc finger protein 558)
- EBF1
- ACTL6B (actin like 6B)
- LOC119876014 (zinc finger protein 383-like)
- VEZF1 (vascular endothelial zinc finger 1)
- NR3C2 (nuclear receptor subfamily 3 group C member 2)
- BARX2 (BARX homeobox 2)
- A0A8I3P1W6
- LOC102152670 (zinc finger protein 665)
- LOC119878088
- HOXD13 (homeobox D13)
- MAZ (MYC associated zinc finger protein)
- PCBP4 (poly(rC) binding protein 4)
- ZNF322 (zinc finger protein 322)
- VENTX (VENT homeobox)
- PGR (progesterone receptor)
- A0A8I3P9J8
- ZNF317 (zinc finger protein 317)
- ZNF483 (zinc finger protein 483)
- A0A8I3P1G5
- GZF1 (GDNF inducible zinc finger protein 1)
- ZNF319 (zinc finger protein 319)
- PYGO2 (pygopus family PHD finger 2)
- ZNF879 (zinc finger protein 879)
- TRIM24 (tripartite motif containing 24)
- ZFP37 (ZFP37 zinc finger protein)
- LOC106559057 (zinc finger protein 569-like)
- SMARCB1 (SWI/SNF related, matrix associated, actin dependent regulator of chromatin, subfamily b, member 1)
- ZNF174 (zinc finger protein 174)
- ZNF639 (zinc finger protein 639)
- ZSCAN31 (zinc finger and SCAN domain containing 31)
- RRP1B (ribosomal RNA processing 1B)
- PRDM16 (PR/SET domain 16)
- BMAL1 (basic helix-loop-helix ARNT like 1)

Genes annotated directly: involved in, IBA; IEA (621):
A0A8I3MCV7, A0A8I3MD81, A0A8I3MGZ1, A0A8I3MJY7, A0A8I3MJY8, A0A8I3MLV4, A0A8I3MNB4, A0A8I3MNU8, A0A8I3MUP8, A0A8I3MVY1, A0A8I3N2A5, A0A8I3NGH3, A0A8I3NWS9, A0A8I3NZU7, A0A8I3PI78, A0A8I3PPJ5, A0A8I3PR81, A0A8I3PUR9, A0A8I3QBV3, A0A8I3QYB4, A0A8I3RZN4, A0A8I3S165, A0A8I3S383, A0A8I3S8T3, A0A8I3SCL8,
AHR, AHRR, ALX3, ALX4, ANHX, ANKRD1, ARID1A, ARID1B, ARID4A, ARID4B, ARID5A, ARID5B, ASCL4, ATF1, ATF2, ATF4, ATF5, ATF6, ATMIN, ATXN7L3, BACH1, BACH2, BARHL2, BCL11A, BRD9,
BRPF1, BRPF3, BRWD1, CAMTA1, CAMTA2, CBFB, CDC5L, CDX1, CDX2, CDX4, CEBPB, CEBPE, CEBPG, CIC, CLOCK, CREB3, CREB3L1, CREB3L2, CREB3L3, CREB3L4, CREBRF, CREM, CRX, CSRNP1, CSRNP2,
CSRNP3, CTCF, CUX1, CUX2, DACH1, DBX1, DBX2, DLX1, DLX2, DLX3, DLX4, DLX5, DLX6, DMBX1, DMRT1, DMRT2, DMRT3, DMRTA1, DMRTA2, DMRTB1, DMTF1, DPRX, DRGX, EGR1, EGR3,
EGR4, EMX1, EMX2, EN1, EN2, EOMES, EPAS1, ESX1, EVX1, EVX2, FERD3L, FEZF2, FIGLA, FOXA1, FOXA2, FOXA3, FOXB1, FOXB2, FOXC1, FOXC2, FOXD1, FOXD2, FOXD3, FOXE1, FOXE3,
FOXF1, FOXF2, FOXG1, FOXI1, FOXI2, FOXI3, FOXJ1, FOXJ2, FOXJ3, FOXK1, FOXK2, FOXL1, FOXL3, FOXN1, FOXO1, FOXO3, FOXO4, FOXO6, FOXP2, FOXP3, FOXP4, FOXS1, GBX1, GBX2, GCM1,
GCM2, GFI1, GFI1B, GLI2, GLI3, GLIS1, GLIS3, GPS2, GSC, GSC2, HAND1, HAND2, HESX1, HHEX, HIC1, HIF1A, HINFP, HIVEP1, HIVEP2, HIVEP3, HMX1, HMX2, HMX3, HOMEZ, HOXA10,
HOXA2, HOXA3, HOXA5, HOXA6, HOXA7, HOXA9, HOXB2, HOXB5, HOXB6, HOXB7, HOXB9, HOXC10, HOXC11, HOXC6, HOXC8, HOXD10, HOXD3, HOXD9, HR, IKZF2, IKZF3, IKZF4, IKZF5, IRF1, IRF2BP1,
IRF2BP2, IRF3, IRF6, IRX3, IRX4, IRX6, ISX, JADE2, KAT6A, KAT6B, KLF1, KLF10, KLF11, KLF13, KLF14, KLF15, KLF16, KLF17, KLF18, KLF2, KLF3, KLF7, KLF9, LBX1, LBX2,
LEF1, LHX1, LHX2, LHX3, LHX4, LHX5, LHX8, LIN9, LMX1A, LOC100682968, LOC100683783, LOC100684878, LOC100685048, LOC100685462, LOC100686431, LOC102151838, LOC102152013, LOC102152102, LOC102154915, LOC102155336, LOC102156679, LOC102157134, LOC106558942, LOC106559648, LOC111089966,
LOC111098992, LOC119863904, LOC119863913, LOC119868502, LOC119868751, LOC119869276, LOC119870089, LOC119870872, LOC119875988, LOC119878743, LOC119879597, LOC119881538, LOC479185, LOC481034, LOC481675, LOC481709, LOC482280, LOC482938, LOC484365, LOC484559, LOC484934, LOC487079, LOC609817, LOC611670, MAFA,
MAFB, MAFF, MAFG, MAFK, MAMLD1, MAMSTR, MED21, MED29, MEOX2, MESP1, MESP2, MGA, MIDEAS, MITF, MIXL1, MLLT6, MLX, MLXIP, MLXIPL, MNT, MRGBP, MSC, MSGN1, MSX1, MSX2,
MTDH, MXD3, MXD4, MXI1, MYF5, MYF6, MYOD1, MYT1, NACC1, NACC2, NANOG, NFIC, NFYB, NKX1-1, NKX1-2, NKX2-3, NKX2-4, NKX2-6, NKX2-8, NKX3-1, NKX3-2, NKX6-1, NKX6-2, NKX6-3, NPAS1,
NPAS2, NPAS3, NPAS4, NR3C1, NR4A1, NR4A2, NR4A3, NR5A2, NRL, NUPR2, ONECUT1, ONECUT2, ONECUT3, OTX1, OTX2, OVOL1, OVOL3, PASD1, PAX1, PAX3, PAX4, PAX5, PAX7, PAX8, PAX9,
PHF20, PHF20L1, PHIP, PHOX2A, PHOX2B, PIAS2, PLAGL2, POU1F1, POU2F2, POU2F3, POU4F1, POU4F2, POU4F3, POU5F1, POU6F1, POU6F2, PPP1R13L, PRDM1, PRDM14, PROP1, PROX1, PRRX1, PRRX2, PTF1A, PURA,
PURG, RAI1, RAX, RAX2, RCOR1, RCOR3, REPIN1, RFX2, RFX5, RFX6, RFX7, RLF, RREB1, RUNX1, SALL1, SALL2, SALL3, SALL4, SATB2, SHOX, SHOX2, SIM1, SIM2, SIX2, SIX3,
SIX4, SIX6, SLC2A4RG, SMAD4, SMAD5, SMAD6, SMAD7, SOX30, SOX6, SP1, SP100, SP110, SP3, SP4, SP5, SP6, SP9, ST18, TADA1, TADA3, TAF7, TBR1, TBX1, TBX10, TBX15,
TBX19, TBX20, TBX21, TBX4, TBX5, TBX6, TCF12, TCF15, TCF21, TCF23, TCF24, TCF4, TCF7, TCF7L1, TCF7L2, TEAD2, TEAD3, TEAD4, TFAP4, TFDP2, TFE3, TFEB, TLX1, TLX2, TLX3,
TNIP2, TOX, TOX3, TOX4, TRERF1, TSHZ1, TSHZ2, TWIST1, TWIST2, USF1, USF2, VAX1, VRTN, VSX2, WIZ, WT1, YEATS2, YY1, ZBED1, ZBED10, ZBED6, ZBTB10, ZBTB11, ZBTB16, ZBTB17,
ZBTB18, ZBTB2, ZBTB22, ZBTB3, ZBTB39, ZBTB40, ZBTB42, ZBTB43, ZBTB46, ZBTB47, ZBTB49, ZBTB5, ZBTB7A, ZBTB7B, ZBTB8A, ZBTB9, ZEB1, ZFHX2, ZFHX3, ZFHX4, ZFP1, ZFP14, ZFP2, ZFP28, ZFP41,
ZFP42, ZFP90, ZFP91, ZFX, ZHX1, ZHX2, ZHX3, ZIC1, ZIC2, ZIC5, ZIM2, ZKSCAN1, ZKSCAN2, ZKSCAN4, ZKSCAN5, ZKSCAN8, ZMIZ1, ZNF12, ZNF133, ZNF140, ZNF146, ZNF157, ZNF169, ZNF18, ZNF184,
ZNF189, ZNF19, ZNF205, ZNF22, ZNF229, ZNF23, ZNF239, ZNF24, ZNF250, ZNF260, ZNF263, ZNF274, ZNF281, ZNF283, ZNF285, ZNF287, ZNF292, ZNF304, ZNF316, ZNF329, ZNF34, ZNF354B, ZNF362, ZNF367, ZNF383,
ZNF391, ZNF394, ZNF395, ZNF397, ZNF398, ZNF404, ZNF408, ZNF436, ZNF444, ZNF449, ZNF484, ZNF485, ZNF496, ZNF500, ZNF501, ZNF510, ZNF517, ZNF521, ZNF541, ZNF550, ZNF555, ZNF556, ZNF567, ZNF575, ZNF580,
ZNF581, ZNF583, ZNF597, ZNF599, ZNF608, ZNF609, ZNF619, ZNF621, ZNF628, ZNF652, ZNF653, ZNF654, ZNF660, ZNF667, ZNF668, ZNF683, ZNF689, ZNF691, ZNF7, ZNF70, ZNF704, ZNF740, ZNF75D, ZNF770, ZNF771,
ZNF775, ZNF783, ZNF785, ZNF786, ZNF79, ZNF790, ZNF793, ZNF8, ZNF853, ZNF865, ZSCAN10, ZSCAN12, ZSCAN16, ZSCAN2, ZSCAN22, ZSCAN25, ZSCAN26, ZSCAN29, ZSCAN30, ZSCAN4, ZXDC

Genes annotated directly: involved in, IEA (460):
A0A8I3MKG0 A0A8I3MMA4 A0A8I3MSZ9 A0A8I3MU03 A0A8I3MV83 A0A8I3NHH2 A0A8I3NJH8 A0A8I3NKA2 A0A8I3NL08 A0A8I3P0X2 A0A8I3P0Y3 A0A8I3P559 A0A8I3P7J3 A0A8I3PB68 A0A8I3PEN8 A0A8I3PWM5 A0A8I3Q4B6 A0A8I3RV79 A0A8I3S2G7 A0A8I3S3M4 A0A8I3S522 A0A8I3SAV6 A0A8I3SB09 AATF ADNP
AEBP2 AIRE ALX1 AMBRA1 ANKRD2 ARID3B ARX ASCL1 ASCL2 ASCL5 ATF6B ATOH7 ATP2B4 ATXN7 BARX1 BATF2 BBX BCL11B BCL6 BCL6B BRD1 BRD2 BRD7 BRWD3 CARF
CCNC CCNH CCNK CCNL1 CCNL2 CCNQ CCNT1 CCNT2 CDK1 CDK11 CDK19 CDK2AP1 CDK8 CGGBP1 CHD5 CREB1 CTBP1 CTBP2 CTCFL CTDP1 CTDSP1 CTDSP2 CTDSPL2 CTR9 DBP
DDX17 DDX5 DEAF1 DGKQ DHX9 DR1 DYRK1A E4F1 EGR2 EHF ELK3 ELP3 EPC1 EPOP ETS1 ETV2 ETV4 ETV7 FLI1 FOSL2 FOXH1 FOXM1 FOXP1 FOXR1 FSTL3
GATA1 GATA2 GATA3 GATA4 GATA5 GATA6 GLI1 GLIS2 GMEB1 GMEB2 GRHL2 GSX2 HAVCR2 HBP1 HCFC2 HDAC1 HIC2 HIF3A HLF HLX HMBOX1 HMGB1 HMGB2 HNF4A HOPX
HOXA11 HOXB3 HOXB8 HOXC12 HOXD12 HRAS ID2 IKZF1 INHBA IRF2 IRF4 IRF5 IRF8 IRX1 IRX2 IRX5 ISL1 ISL2 JADE1 JADE3 JDP2 JMJD1C JUN JUNB JUND
KAT2A KAT7 KDM1A KDM3A KDM3B KLF12 KLF4 KLF5 KLF6 LCORL LHX6 LHX9 LMX1B LOC100685292 LOC100686099 LOC100686484 LOC100686622 LOC100688087 LOC119865621 LOC119870868 LOC119870876 LOC476394 LOC478089 LOC484341 LOC484540
LRRFIP1 MAF MAPK1 MBIP MED10 MED11 MED12L MED13 MED13L MED18 MED19 MED22 MED23 MED26 MED27 MED9 MEF2A MEF2B MEF2C MEF2D MEIOSIN MEOX1 MLLT10 MNAT1 MNX1
MTF1 MXD1 MYNN MYOG MYT1L MZF1 NCK1 NCK2 NCOA7 NCOR1 NCOR2 NFAT5 NFATC1 NFATC2 NFATC3 NFATC4 NFE2L1 NFIA NFIB NFIX NFXL1 NFYA NFYC NIPBL NKX2-2
NKX2-5 NOTCH2 NOTO NR1H4 NR5A1 NRF1 OGT OSR1 OSR2 OVOL2 PATZ1 PAX2 PAX6 PDX1 PHF12 PHF14 PIAS1 PIAS3 PIAS4 PITX1 PITX2 PITX3 PLAG1 PLAGL1 POGZ
POU2F1 PPP2CA PRDM15 PRDM4 PRKCB PROX2 PSMC5 RAD21 RARB RARG RB1 RBL1 RBL2 RBPJ RBPJL RCOR2 RELA RFX1 RFX3 RFX4 RFX8 RORA RORB RORC RPAP2
RPRD1A RUNX2 RUNX3 SAFB SAFB2 SATB1 SCAP SCRT1 SCRT2 SFRP5 SIX1 SIX5 SLTM SMAD1 SMAD2 SMAD3 SMAD9 SMARCAL1 SOD2 SOHLH1 SOHLH2 SOS1 SOX10 SOX13 SOX17
SOX5 SOX8 SOX9 SP140 SP2 SP8 SPIB SRA1 SREBF1 SREBF2 SRY SSU72 STAT1 STOX1 STOX2 STRA8 SUPT20H SUPT3H SUPT5H TAF10 TAF4 TAF4B TAF5 TAF6 TAL1
TBL1X TBL1XR1 TBX18 TBX2 TBX3 TCF20 TCF3 TEAD1 TEF TFAM TFAP2A TFAP2C TFAP2D TFAP2E TFCP2 TFCP2L1 TFCP2L6 TFDP1 TFEC THAP1 THRA TNIP1 TNIP3 TOX2 TP53
TP63 TP73 TRPS1 TSC22D1 TSC22D2 TSC22D3 TSHZ3 UNCX USP16 VAX2 VSX1 ZBED3 ZBTB1 ZBTB12 ZBTB14 ZBTB20 ZBTB21 ZBTB25 ZBTB32 ZBTB33 ZBTB34 ZBTB35 ZBTB37 ZBTB38 ZBTB4
ZBTB6 ZBTB7C ZBTB8B ZEB2 ZFAT ZFP62 ZFP64 ZFP69B ZFP92 ZFPM1 ZFPM2 ZIC3 ZIC4 ZMIZ2 ZNF112 ZNF114 ZNF132 ZNF135 ZNF143 ZNF175 ZNF182 ZNF200 ZNF213 ZNF214 ZNF215
ZNF217 ZNF219 ZNF236 ZNF268 ZNF280B ZNF280C ZNF280D ZNF282 ZNF296 ZNF311 ZNF32 ZNF333 ZNF341 ZNF350 ZNF354A ZNF358 ZNF382 ZNF41 ZNF410 ZNF432 ZNF45 ZNF451 ZNF48 ZNF502 ZNF516
ZNF524 ZNF526 ZNF536 ZNF554 ZNF565 ZNF566 ZNF572 ZNF576 ZNF579 ZNF605 ZNF606 ZNF629 ZNF641 ZNF644 ZNF646 ZNF648 ZNF662 ZNF664 ZNF674 ZNF692 ZNF71 ZNF710 ZNF713 ZNF746 ZNF750
ZNF76 ZNF768 ZNF772 ZNF774 ZNF777 ZNF782 ZNF787 ZNF789 ZNF81 ZSCAN20

Genes annotated directly: involved in, IEA; IBA (79):
- ETS2
- GRHL1
- A0A8I3MZV1
- E2F6
- TBXT
- NFE2L3
- A0A8I3NSN9
- BATF3
- RARA (retinoic acid receptor alpha)
- ZNF252 (zinc finger protein 252)
- MED6 (mediator complex subunit 6)
- ELK4
- ELF3
- ETV5
- ARID3A (AT-rich interaction domain 3A)
- A0A8I3PVQ3
- POU3F1 (POU class 3 homeobox 1)
- TADA2A (transcriptional adaptor 2A)
- A0A8I3PXD3
- FOS
- A0A8I3S5F4
- MED17 (mediator complex subunit 17)
- TADA2B (transcriptional adaptor 2B)
- NKX2-1 (NK2 homeobox 1)
- NFE2 (nuclear factor, erythroid 2)
- NFE2L2
- ELF5
- ETV1
- HOXA1 (homeobox A1)
- FEV
- E2F2
- E2F4
- ELF1
- POU3F2 (POU class 3 homeobox 2)
- BATF
- ELF2
- FOSB
- MEN1 (menin 1)
- TAL2
- NHLH1 (nescient helix-loop-helix 1)
- ATF3
- HOXB1 (homeobox B1)
- E2F1
- HOXD1 (homeobox D1)
- E2F8
- MED8 (mediator complex subunit 8)
- ERG
- EPC2 (enhancer of polycomb homolog 2)
- SPI1 (Spi-1 proto-oncogene)
- HNF1B (HNF1 homeobox B)
- ARID3C (AT-rich interaction domain 3C)
- SPIC
- ELK1
- ERFL (ETS repressor factor like)
- ELF4
- ETV6
- MED4 (mediator complex subunit 4)
- LYL1 (LYL1 basic helix-loop-helix family member)
- HNF1A (HNF1 homeobox A)
- UBP1 (upstream binding protein 1)
- MED20 (mediator complex subunit 20)
- NOBOX (NOBOX oogenesis homeobox)
- GRHL3
- ERF (ETS2 repressor factor)
- GABPA
- SPDEF
- E2F5
- ETV3
- MED14 (mediator complex subunit 14)
- MED7 (mediator complex subunit 7)
- E2F7
- E2F3
- MED1 (mediator complex subunit 1)
- POU3F4 (POU class 3 homeobox 4)
- BPTF
- POU3F3 (POU class 3 homeobox 3)
- FOSL1
- ETV3L
- ZNF331 (zinc finger protein 331)

GO term: regulation of transcription by RNA polymerase II
Any process that modulates the frequency, rate or extent of transcription mediated by RNA polymerase II.
Identifier: GO:0006357
Synonyms: regulation of transcription from Pol II promoter; regulation of transcription from RNA polymerase II promoter
Parent terms: is a regulation of DNA-templated transcription
Regulates: regulates transcription by RNA polymerase II
Child terms with annotated genes: negative regulation of transcription by RNA polymerase II (579); carbon catabolite regulation of transcription from RNA polymerase II promoter (3); positive regulation of transcription by RNA polymerase II (806); regulation of transcription initiation by RNA polymerase II (33); regulation of snRNA transcription by RNA polymerase II (3)
